Organism: Homo sapiens
Source: Harmonizome dataset DisGeNET Gene-Disease Associations
Set type: disease
Association: gene-disease associations curated from genetic association studies
Measurement: genetic association by data aggregation from genome-wide association and other genetic association studies

Genes (13):
AMH, CYP19A1, DLK1, KCNK9, KISS1, KISS1R, LEP, LIN28B, MKRN3, NR0B1, NUCB2, TAC3, TACR3

Set: Idiopathic Central Precocious Puberty
Link: https://www.disgenet.org/browser/0/1/0/C0342544
